Organism: Xenopus tropicalis
Source: Gene Ontology annotations
Aspect: biological process
Evidence codes: IBA biological aspect of ancestor

Genes annotated directly (1):
- nudt2 (nudix hydrolase 2): involved in, IBA

Further genes annotated to more specific terms (18):
atp5pd atp5mc2 ATP6 mt-atp8 atp5f1c atp5f1b atp5po atp5mc3 atp5pb atp5f1a mt-atp6 atp5me mtnap1 atp5pf atp5mf atp5f1d atp5f1e atp5mg

GO term: ATP biosynthetic process
The chemical reactions and pathways resulting in the formation of ATP, adenosine 5'-triphosphate, a universally important coenzyme and enzyme regulator.
Identifier: GO:0006754
Synonyms: ATP anabolism; ATP biosynthesis; ATP formation; ATP synthesis
Parent terms: is a nucleoside triphosphate biosynthetic process; is a purine ribonucleotide biosynthetic process; is a purine ribonucleoside triphosphate biosynthetic process; is a ATP metabolic process
Child terms with annotated genes: proton motive force-driven ATP synthesis (18)
